microRNA set: CSHL1
Species: Homo sapiens
Database: miEAA, miRTarBase mature

microRNAs (1):
- hsa-miR-16-5p
